Relations of Homo sapiens DCK in curated interaction databases, through Pathway Commons

DCK interacts with ADSS2 (BioGRID) [PMID 22863883]; ANKRD13A (BioGRID) [PMID 33961781]; ARGLU1 (IntAct) [PMID 30698747]; ATM (BioGRID) [PMID 22850745]; CBX3 (BioGRID) [PMID 22863883]; CDK1 (BioGRID) [PMID 22850745]; CHMP4A (BioGRID) [PMID 22863883]; CHRAC1 (BioGRID) [PMID 22863883]; CLNS1A (BioGRID) [PMID 22850745]; CRYAA (BioGRID) [PMID 24453475]; CSNK1A1 (BioGRID) [PMID 36736316]; CSNK1A1L (BioGRID) [PMID 36736316]; CSNK1D (BioGRID) [PMID 36736316]; CSNK1E (BioGRID) [PMID 36736316]; DACH1 (BioGRID) [PMID 33961781]; DDX19B (IntAct/BioGRID/HPRD) [PMID 16169070]; DGUOK (IntAct/BioGRID) [PMID 26186194, 28514442, 33961781]; DISC1 (IntAct/BioGRID) [PMID 29961565]; EEF1D (BioGRID) [PMID 22850745]; EFHD2 (BioGRID) [PMID 22863883]; ELAVL1 (BioGRID) [PMID 19322201]; GOLM1 (IntAct/BioGRID/HPRD) [PMID 16169070]; GPR182 (BioGRID) [PMID 33961781]; GPR45 (BioGRID) [PMID 33961781]; GZMH (BioGRID) [PMID 33961781].
DCK interacts with HNF4A (BIND) [PMID 14988562]; HSP90AA1 (BioGRID) [PMID 22850745]; HSPA8 (BioGRID) [PMID 32687490]; HSPE1 (BioGRID) [PMID 22863883]; IDH1 (BioGRID) [PMID 22863883]; IRF2BPL (BioGRID) [PMID 33961781]; ISX (BioGRID) [PMID 33961781]; KLK3 (BioGRID) [PMID 33961781]; MAP2K3 (BioGRID) [PMID 36736316]; MBL2 (BioGRID) [PMID 33961781]; MED19 (IntAct/BioGRID/HPRD) [PMID 16169070]; MSH6 (BioGRID) [PMID 35831314]; MYC (BioGRID) [PMID 29467282]; NR2C2 (BioGRID) [PMID 30463901]; NTRK1 (BioGRID) [PMID 25921289]; NUCKS1 (BioGRID) [PMID 35831314]; NUTM2F (IntAct) [PMID 35016035]; P2RY8 (BioGRID) [PMID 33961781]; PHB2 (BioGRID) [PMID 22850745]; PLEKHG2 (BioGRID) [PMID 33961781]; PRTN3 (BioGRID) [PMID 33961781]; PTMS (BioGRID) [PMID 22863883]; RANBP1 (BioGRID) [PMID 22863883]; RBBP7 (BioGRID) [PMID 22863883]; RIOK2 (BioGRID) [PMID 36736316].
DCK interacts with RXRG (IntAct/BioGRID) [PMID 21900206]; TALDO1 (BioGRID) [PMID 22863883]; TFEC (IntAct/BioGRID) [PMID 21988832]; THOP1 (BioGRID) [PMID 22863883]; TPK1 (BioGRID) [PMID 33961781]; TRIM67 (BioGRID) [PMID 36215168]; TYMS (BioGRID) [PMID 22863883]; TYRO3 (BioGRID) [PMID 36736316]; ZNF503 (BioGRID) [PMID 33961781]; ZRANB1 (BioGRID) [PMID 35944360].